Organism: Mus musculus
Source: miEAA, miRWalk GO mature

microRNAs (3):
- mmu-miR-17-5p
- mmu-miR-301b-3p
- mmu-miR-335-5p

microRNA set: GO0071459 protein localization to chromosome centromeric region
